# PMC2843693__F2

Organism: Homo sapiens
Source: Harmonizome dataset PFOCR Pathway Figure Associations 2023
Set type: pathway

Molecular Origins of Cancer (Pathway Figure Optical Character Recognition, )

Genes (11):
APC BAX BRAF EGFR KRAS MLH1 PIK3CA PTEN SMAD4 TGFBR2 TP53

Study: PMC2843693
Link: https://pfocr.wikipathways.org/figures/PMC2843693__F2.html
